Relations of Homo sapiens TIAL1 in MSigDB transcription factor motif sets, through Pathway Commons

TIAL1 has its expression controlled by AR; BACH1; BACH2; ESR1; ETS2; ETV4; FOXC1; FOXO4; GATA1; GATA6; HIF1A; HMGA1; HNF1A; HNF4A; JUN; LEF1; MAFG; MAZ; MEIS1; MTF1; MYC; MYCN; NFE2; NFE2L2; NKX2-1.
TIAL1 has its expression controlled by NR3C1; NRF1; POU1F1; POU2F1; REL; RELA; SOX5; SRY; STAT5A; STAT6; TEAD1; YY1.